SIX5 (SIX homeobox 5)
Homo sapiens, ChEA3 tissue library, muscle

Content: genes co-expressed with the factor in samples of this tissue

Co-expressed genes (300):
SOX12, PIGQ, CACFD1, CPSF1, GPR162, DGCR2, CCDC102A, TMEM259, NRSN2, NISCH, SMO, PLD3, SYNGAP1, EHMT2, ZNF219, ZFTA, TSC22D4, COQ8B, PGAP6, MTA1, FGD1, RHOT2, ATXN7L3, MTCH1, SLC25A39,
SMIM1, LDB1, STRN4, FBH1, CFAP410, TEAD3, RUSF1, EEIG1, PIK3R2, PRXL2B, ORAI3, NLGN3, DMWD, EPOR, SLC25A6, ADGRB2, SPPL3, TMEM129, SMIM10L2B, IRF2BPL, SALL2, ZBTB12, SLC26A11, DIPK1B, FZD2,
DVL2, GPSM1, TNRC18, ERBB2, WIZ, DVL3, SREBF2, TMEM198, SAMD10, ZNF512B, PCED1A, JMJD8, CBX4, B3GALT6, RHBDD2, MEGF8, RTL5, ADGRL1, MLLT1, FBXL19, TEPSIN, PYGO2, WDR6, SELENON, TRIOBP,
BAHD1, FAAP100, RTL8C, COL18A1, SSBP4, NME4, SPNS1, SRC, ARHGAP1, MST1, LLGL1, ZNF580, CERS4, PCSK4, ZNF837, RNF26, CLCN7, PTDSS2, KNDC1, RHBDL1, RING1, PCGF2, FLOT2, PACS1, RTL8B,
ROR2, AGRN, TMEM127, CDIPT, ZNF444, KIFC2, PAK4, ZFPM1, MROH6, ZBTB22, TMEM240, PHF13, SPPL2B, MACROH2A2, TUBG2, BRSK1, NDN, PSKH1, SMAD6, SAMD4B, NAT14, SLC22A17, VPS9D1, SLC25A29, HACL2,
GATA4, LRRC75B, ERF, ARHGEF17, DEF8, NSMF, RBM15B, UBE2I, SHC2, PPP1R9B, ILK, ZNF446, SSBP3, LRFN4, CRAMP1, GCK, GATA6, TP53I13, TM6SF2, C8orf82, SLC75A1, ZSCAN1, ATN1, LRRC41, MGAT3,
LRFN1, OPRL1, CSK, PTH1R, SCARF2, HNRNPA0, WFS1, ETNK2, NECTIN2, ABHD12, CBX6, PNMA8B, CYTH2, TRIM17, BSG, TMEM98, RTL8A, TMEM51, ZBTB45, LAMB2, CCDC8, NINL, ITM2C, ZNF775, EGLN2,
MED22, ZMIZ1, TLE6, CPLANE2, DHRS13, PCNX3, TLNRD1, HAPLN4, FKBP8, ADCK5, RAI1, SMIM10L2A, HSD17B14, MIR1915HG, TTYH3, PBX2, CMTM3, SCAP, TBX2, ZCCHC3, ZSCAN18, LRRC14, PRKAR1B, BCAR1, EXOC7,
AJM1, ARMCX6, ZMYM3, USP11, PTMS, FNDC10, GABBR1, C1orf159, WLS, ZDHHC8, PHC1, PPP6R1, LEMD2, EPHB3, CIC, MATCAP1, ZNF513, GRN, LZTS2, ISYNA1, H1-10, AKT1, GRINA, GPR137, B3GNT8,
RAVER1, AP2A2, ARAP1, ATXN2L, TPRN, LMNTD2, PLXNB2, EDC4, NRTN, KCNH2, PITPNA, TEAD2, ZNF48, SPINDOC, UNC119, EFNB3, TMEM200B, TGFB1I1, HAND2, MEIS3P2, RAB11B, DLG3, TRIM28, DDR1, KLHDC8B,
GAL3ST3, ZNF316, FAM171A1, MGAT4B, GORASP1, GAPDHS, SEPTIN5, IFT140, MED29, DENND6B, BCL9L, LRRC24, TSPAN9, RBM10, CNPY3, MEN1, ZNF467, MAGEF1, PPP2R1A, NDOR1, SDC3, SACK1H, DPP7, SLC30A3, NR2F6,
PPP1R35, ARHGAP39, EMILIN2, ZNF428, LMF1, CBARP, GATA5, SLC4A2, MAZ, STK36, SUPT5H, RHOD, SSH3, NCDN, MST1P2, LPAR2, ZMIZ2, ATP13A1, APBB1, OBSL1, PPP1R12C, VPS37D, SPATC1L, MYL9, MCRIP1
